# intracellular zinc ion homeostasis

Organism: Gallus gallus
Source: Gene Ontology annotations
Aspect: biological process
Evidence codes: IBA biological aspect of ancestor; IDA direct assay; IEA electronic annotation

A homeostatic process involved in the maintenance of a steady state level of zinc ions within a cell.

Genes annotated directly (9):
- MT3 (metallothionein 3): involved in, IBA
- MT4 (metallothionein 4): involved in, IBA
- SLC30A1 (solute carrier family 30 member 1): involved in, IBA; IEA
- SLC30A10 (solute carrier family 30 member 10): involved in, IBA; IEA
- SLC30A5 (solute carrier family 30 member 5): involved in, IEA; IBA
- SLC30A7 (solute carrier family 30 member 7): involved in, IEA; IBA
- SLC30A9 (solute carrier family 30 member 9): involved in, IBA; IEA
- SLC39A13 (solute carrier family 39 member 13): involved in, IBA
- SLC39A9 (solute carrier family 39 member 9): involved in, IDA PMID:19420709; IDA PMID:23505453; IEA

Genes annotated directly: involved in, IEA (9):
ATP13A2 CBWD1 MCOLN1 SLC1A1 SLC30A8 SLC39A6 SLC39A8 TMC6 TMEM163

Identifier: GO:0006882
Synonyms: cellular zinc ion homeostasis
Parent terms: is a intracellular monoatomic cation homeostasis; is a inorganic ion homeostasis
